zymosterol biosynthetic process
Danio rerio, Gene Ontology annotations

The chemical reactions and pathways resulting in the formation of zymosterol, (5alpha-cholesta-8,24-dien-3beta-ol).

Identifier: GO:0036197
Synonyms: zymosterol anabolism; zymosterol biosynthesis; zymosterol formation; zymosterol synthesis
Parent terms: is a sterol biosynthetic process; is a zymosterol metabolic process; is a secondary alcohol biosynthetic process
Aspect: biological process
Evidence codes: IBA biological aspect of ancestor

Genes annotated directly: involved in, IBA (4):
ch25hl1.1 ch25hl1.2 msmo1 ch25h
